# PMC4330252-gni-12-181-s004.pdf-139-SNRK SNRK

Organism: Homo sapiens
Source: Enrichr library Rummagene kinases
Set type: gene sets mined from supplementary tables of open-access papers
Resource: https://rummagene.com/

Genes (34):
LGALS9, PRPF3, ARRB1, ECM1, HK2, RPRD2, EPHB4, HAAO, LRP1B, ABCA4, FAM110B, RUFY2, QTRT2, INPP1, TARS2, RHOBTB1, NT5DC1, LGALS9B, OSBPL6, PBLD, TTN, PRKRA, ABTB1, TPRA1, MRPS21,
BANK1, NEXN, GRIA4, LGALS9C, USP33, NOS2, MCM2, API5, MTA3

Study: PMC4330252
